Organism: Drosophila melanogaster
Source: FlyEnrichr library GO Biological Process 2018
Set type: genes annotated to a Gene Ontology biological process

Genes (11):
asp, Btk, chb, cuff, Dhc64C, hts, kel, Lis-1, nclb, Rab11, Src64B

Gene set: ovarian fusome organization (GO:0030723)
